# bursa swollen WBPhenotype:0000506

Organism: Caenorhabditis elegans
Source: WormEnrichr library Phenotypes WormBase 2018
Set type: genes associated with a phenotype

Genes (17):
- smg-4 (UPF3 domain-containing protein)
- mab-12
- vab-9 (Transmembrane protein 47)
- smg-6 (PIN domain-containing protein;PINc domain-containing protein)
- mab-6
- unc-100
- mab-4
- mab-23 (DM domain-containing protein mab-23)
- mab-25
- egl-27 (Egg-laying defective protein 27;GATA-type domain-containing protein)
- mab-10 (NAB transcription cofactor mab-10)
- smg-3 (MIF4G domain-containing protein)
- egl-26 (Egg-laying defective protein 26)
- smg-1 (Serine/threonine-protein kinase smg-1)
- mab-8
- smg-5 (PIN domain-containing protein)
- smg-2 (Regulator of nonsense transcripts 1)
